# NAD+-protein-C-terminal glycine ADP-ribosyltransferase activity

Organism: Bos taurus
Source: Gene Ontology annotations
Aspect: molecular function
Evidence codes: IEA electronic annotation

Catalysis of the reaction: [protein]-C-terminal glycine + NAD+ = [protein]-C-terminal O-(ADP-D-ribosyl)-glycine + nicotinamide.

Genes annotated directly (1):
- PARP9 (poly(ADP-ribose) polymerase family member 9): enables, IEA

Identifier: GO:0140802
Parent terms: is a NAD+-protein mono-ADP-ribosyltransferase activity
